Organism: Mus musculus
Source: DIANA-TarBase v9

Targets supported by HITS-CLIP (16):
Nfe2l1 Samtor Dcp1a Myb Pigx Spdl1 Cbx6 Serf2 Tpp2 Hgs Tmem123 Zfp609 Smg7 Patl1 Hypk Rbm15

microRNA: mmu-miR-5618-3p
